Organism: Candida albicans SC5314
Source: Gene Ontology annotations
Aspect: biological process
Evidence codes: IEA electronic annotation

Genes annotated directly (2):
- GCN1 (Gcn1p): acts upstream of or within, IEA
- GCN2 (serine/threonine-protein kinase): acts upstream of or within, IEA

Further genes annotated to more specific terms (3):
- DED1 (DEAD-box ATP-dependent RNA helicase)
- HOG1 (mitogen-activated protein kinase)
- RMS1 (ribosomal lysine N-methyltransferase)

GO term: negative regulation of cytoplasmic translational initiation
Any process that stops, prevents or reduces the frequency, rate or extent of cytoplasmic translational initiation.
Identifier: GO:1904689
Synonyms: down regulation of cytoplasmic translational initiation; down-regulation of cytoplasmic translational initiation; downregulation of cytoplasmic translational initiation
Parent terms: is a negative regulation of translational initiation; is a regulation of cytoplasmic translational initiation
Regulates: negatively regulates cytoplasmic translational initiation
Child terms with annotated genes: negative regulation of cytoplasmic translational initiation in response to stress (4)
